Relations of Homo sapiens TENT4A in curated interaction databases, through Pathway Commons

TENT4A interacts with ELAVL1 (BioGRID) [PMID 19322201]; EP300 (BioGRID) [PMID 33742100]; HLA-DRA (HPRD) [PMID 9700202]; HNF4A (BIND) [PMID 14988562]; HTT (HPRD) [PMID 9700202]; LRP6 (IntAct/BioGRID) [PMID 28514442, 33961781]; ONECUT1 (BIND) [PMID 14988562]; PRKN (BioGRID) [PMID 35509820]; PTBP3 (IntAct) [PMID 22575643]; RANBP9 (BioGRID) [PMID 35833506]; RMND5A (IntAct/BioGRID) [PMID 26186194, 28514442, 33961781]; SQSTM1 (BioGRID) [PMID 34079125]; TRIM25 (BioGRID) [PMID 29117863]; ZCCHC7 (BioGRID) [PMID 21878619].
TENT4A is in a complex with MTREX (IntAct) [PMID 14681455, 21855801]; ZCCHC7 (IntAct) [PMID 14681455, 21855801].